Organism: Homo sapiens
Source: miEAA, miRPathDB GO Biological process mature

microRNAs (14):
- hsa-miR-96-5p
- hsa-miR-19a-3p
- hsa-miR-3191-3p
- hsa-miR-423-5p
- hsa-miR-18a-3p
- hsa-miR-3177-3p
- hsa-miR-125a-5p
- hsa-miR-125b-5p
- hsa-miR-331-3p
- hsa-miR-1233-5p
- hsa-miR-17-5p
- hsa-miR-518c-3p
- hsa-miR-324-5p
- hsa-miR-615-3p

microRNA set: glucose catabolic process
